# 3-beta-hydroxysteroid 3-dehydrogenase (NADP+) activity

Organism: Gallus gallus
Source: Gene Ontology annotations
Aspect: molecular function
Evidence codes: IBA biological aspect of ancestor; IEA electronic annotation; ISS sequence or structural similarity

Catalysis of the reaction: a 3-betahydroxyl sterol + NADP+ = a 3-oxosterol sterol + NADPH + H+.

Genes annotated directly (2):
- DHRS11 (dehydrogenase/reductase 11): enables, IEA; ISS
- HSD17B7 (hydroxysteroid 17-beta dehydrogenase 7): enables, IEA; IBA

Identifier: GO:0000253
Synonyms: 3-keto sterol reductase activity; 3-keto-steroid reductase activity
Parent terms: is a steroid dehydrogenase activity, acting on the CH-OH group of donors, NAD or NADP as acceptor
Child terms with annotated genes: 5-alpha-androstane-3-beta,17-beta-diol dehydrogenase (NADP+) activity (1)
